Relations of Homo sapiens GSDMC in curated interaction databases, through Pathway Commons

GSDMC interacts with MYO9A (BioGRID) [PMID 33961781]; RNF123 (BioGRID) [PMID 29676528]; SSUH2 (BioGRID) [PMID 33961781]; STX17 (BioGRID) [PMID 33961781]; TEDC1 (BioGRID) [PMID 33961781].